Cyclin D1-CDK4 complex
Homo sapiens, Enrichr library Jensen COMPARTMENTS

Set type: proteins located in a subcellular compartment
Resource: http://compartments.jensenlab.org/

Genes (42):
- CDKN2A (cyclin dependent kinase inhibitor 2A)
- CDK4 (cyclin dependent kinase 4)
- RPL23A (ribosomal protein L23a)
- CCND2 (cyclin D2)
- CDKN2B (cyclin dependent kinase inhibitor 2B)
- CDKN1C (cyclin dependent kinase inhibitor 1C)
- RBL1 (RB transcriptional corepressor like 1)
- PYCR1 (pyrroline-5-carboxylate reductase 1)
- TRIM3 (tripartite motif containing 3)
- CYFIP2 (cytoplasmic FMR1 interacting protein 2)
- CDKN1B (cyclin dependent kinase inhibitor 1B)
- ID1 (inhibitor of DNA binding 1)
- TAF9 (TATA-box binding protein associated factor 9)
- ID2 (inhibitor of DNA binding 2)
- SERTAD1 (SERTA domain containing 1)
- CCNE1 (cyclin E1)
- CCNB1 (cyclin B1)
- HRAS (HRas proto-oncogene, GTPase)
- CIRBP (cold inducible RNA binding protein)
- CDC25A (cell division cycle 25A)
- CCND1 (cyclin D1)
- E2F1 (E2F transcription factor 1)
- RB1 (RB transcriptional corepressor 1)
- CDK1 (cyclin dependent kinase 1)
- CLCN3 (Cl-/H+ antiporter 3)
- MYC (MYC proto-oncogene, bHLH transcription factor)
- MDM2 (MDM2 proto-oncogene)
- E2F4 (E2F transcription factor 4)
- CDK2 (cyclin dependent kinase 2)
- CDKN1A (cyclin dependent kinase inhibitor 1A)
- CCND3 (cyclin D3)
- HSA-MIR-193B-3P
- CDKN2C (cyclin dependent kinase inhibitor 2C)
- SP1 (Sp1 transcription factor)
- CCNH (cyclin H)
- CDK6 (cyclin dependent kinase 6)
- E2F3 (E2F transcription factor 3)
- CDK7 (cyclin dependent kinase 7)
- CCNE2 (cyclin E2)
- TP53 (tumor protein p53)
- NBL1 (NBL1, DAN family BMP antagonist)
- GNL2 (G protein nucleolar 2)
